# negative regulation of viral entry into host cell

Organism: Homo sapiens
Source: miEAA, miRPathDB GO Biological process mature

microRNAs (1):
- hsa-miR-146a-5p
